Transcription factor: ZNF699 (zinc finger protein 699)
Species: Homo sapiens
Database: ChEA3 tissue library, all tissues
Content: genes co-expressed with the factor in samples of this tissue

Co-expressed genes (300):
RP11-545E8.1, RP11-723O4.3, OSBPL9P4, IFIT6P, GPR156, RP11-697H9.5, RP11-212F11.1, BCL11B, RP11-574K11.27, RP11-180P8.5, CPNE6, ZNF226, CDH7, LL0XNC01-240C2.1, NEUROD6, AMER2, GLYATL1P1, NFIB, CTC-512J14.5, SSBP2, CTC-471J1.10, GARNL3, RP11-242D8.2, PCDHA6, LRRC1,
KCNV1, RP11-639F1.2, OPCML, ZNF605, SLC24A2, DHX8, LMO3, RP11-501C14.7, NUDT3, ZEB2, AC007228.8, ANKRD61, CTC-471F3.5, KRT18P63, PCDHGA7, PCDHA9, UBE2FP3, NDUFAB1P1, RP11-674E16.1, SLFN12L, ZFP28, CEP170, SDR16C6P, SDHAP2, GRIA1,
AFF3, RP4-657E11.10, GUCA1B, GOPC, CPEB4, TUBB2A, PPP2R2B, ZFR, KMT2E, EIF2AK3, OGA, RP11-17M15.2, USP49, RP11-295B17.6, CCDC112, RAD54L2, RP11-65E22.2, PNMA1, GRIP1, PARGP1, MC5R, FEZ1, ARMCX5, BMS1P17, CDH8,
NREP, SHQ1, BLCAP, AGTPBP1, TIRAP, RP13-33H18.1, RP11-47G11.2, ZNF223, RP11-386I23.1, KLHL11, C18orf32, CCDC90B, RP11-455G16.1, ZNF566, HARBI1, ZNF160, RTN1, PSMB3P2, DZANK1, RP11-894J14.5, GLUD1P3, DNAH10OS, MARCHF6, PPP4R3B, FSD1L,
RP11-428G5.7, VSTM2A, CUL7, TMEM178B, SLC25A16, GDAP1, OSBPL8, GALC, FNBP1L, PJA2, SULT1C5P, RO60, PPHLN1, BNIP3, GGNBP2, SBNO1, ANKRD44, RP11-646I6.3, CDH12P1, CDH12P3, RP11-974F13, ARL17A, ARID4A, RP11-15K19.2, GFM1,
PFN1P2, SHISA2, RP4-669P10.19, HTN1, PCDHB2, ZNF709, PDE10A, INIP, CTAGE7P, CRMP1, LLNLR-285B5.1, ZNF233, ARL10, WSB1, ATF7IP, TENM2, NOL4L, DPP8, ZNF567, SLCO5A1, C9orf72, GABRA3, TPH2, ANKRD13C, NEXMIF,
AMPH, CLVS1, GFOD2, SLC25A27, PCNX4, ERCC6L2, THSD7A, AC013264.1, KRT8P41, RNF180, MLLT11, LHFPL5, CSRP2, AC008072.1, RALYL, AC087163.2, MCPH1, ST8SIA5, RP11-203I2.2, TIGD1, ZC4H2, RP11-409K15.1, FBXW12, ZSCAN30, PDE1A,
TUBB2B, PCDHGA8, IP6K2, AC007326.1, GGNBP1, CH17-472G23.2, RP11-157K17.5, RP11-526D8.11, NFIA, MAP2, MKRN3, VN1R1, RP11-378J18.10, ZNF280D, LINC02898, SH3GL1P1, TRO, CEP170P1, ZNF300, DLX5, CNTNAP2, USPL1, HAPSTR1, ATM, SLC35B4,
PWWP2A, CRYZL1, ELF2, RP11-1415C14.3, ACADL, GSTA4, GS1-124K5.10, USP11, DDX5, ANAPC1P1, ZNF786, RP11-259G18.1, PLCXD2, REEP1, RP11-274B21.13, TUBB3, NYAP2, GNG2, RP11-61L23.2, BLACE, PYGO1, USP15, NOL4, FBXO25, MED23,
SUGT1, INA, SPDYE12, ZSCAN12, BRAP, AL023806.1, METTL15, AL365202.1, EFR3B, ZNF138, CH17-13I23.3, SRSF5, TUBB2BP1, SRGAP3, PCM1, REM2, CCSER1, ZNF682, GK5, ZNF460, PUM1, RAF1, GPATCH11, CDH12P4, ZNF394,
SMG1P5, MYT1L, VTI1A, NLRP9P1, FAM117B, ZNF800, RP11-568K15.1, ZFP92, NUDT11, OR4A14P, ZNF714, MBD5, ROCK1, CD200, CHIC2, SLC26A10P, RP11-44F14.1, FBXL2, FXYD6, TRIM62, LNPK, TUBA1A, GAPVD1, ZNF350, RPRM,
SMCHD1, RP11-539G18.1, VN1R110P, OR11A1, EPHA5, AC024560.3, PPIEL, ZNF91, AKR1B15, SNX19P2, ARPC4-TTLL3, RP11-598P20.3, DICER1, ASXL3, KIDINS220, RPL23AP52, RP11-217O12.1, LRRTM2, FER, UBE3A, BRAF, TRPV1, TRPV5, RP11-484L7.2, ARHGAP15
